Organism: Mus musculus
Source: Gene Ontology annotations
Aspect: biological process
Evidence codes: IBA biological aspect of ancestor; IDA direct assay; IEA electronic annotation; ISO sequence orthology; ISS sequence or structural similarity; NAS non-traceable author statement

Genes annotated directly (18):
- Cgas (cyclic GMP-AMP synthase): involved in, IEA; ISO
- Nod1 (nucleotide-binding oligomerization domain containing 1): involved in, IBA; IEA; ISO
- Frk (fyn-related kinase): acts upstream of or within, ISO
- Aim2 (absent in melanoma 2): involved in, NAS PMID:20351693
- Mefv (Mediterranean fever): involved in, NAS PMID:29196474
- Pycard (PYD and CARD domain containing): involved in, NAS PMID:20351693; NAS PMID:22258606; NAS PMID:29196474
- Nlrp1a (NLR family, pyrin domain containing 1A): involved in, NAS PMID:25879281
- Nlrp1b (NLR family, pyrin domain containing 1B): involved in, NAS PMID:25879281
- Lacc1 (laccase domain containing 1): involved in, ISS; IBA; IEA; ISO
- Ptpn6 (protein tyrosine phosphatase, non-receptor type 6): acts upstream of or within, ISO
- Nlrp3 (NLR family, pyrin domain containing 3): involved in, NAS PMID:22258606
- Rnf144a (ring finger protein 144A): acts upstream of or within, ISO | involved in, IEA; ISO
- Sting1 (stimulator of interferon response cGAMP interactor 1): involved in, IEA; ISO
- Nod2 (nucleotide-binding oligomerization domain containing 2): involved in, IBA; ISO
- Inava (innate immunity activator): involved in, ISS; IEA; ISO
- Clec4e (C-type lectin domain family 4, member e): involved in, ISS; IEA; ISO
- Ly96 (lymphocyte antigen 96): involved in, IEA
- Casp1 (caspase 1): involved in, NAS PMID:20351693; NAS PMID:22258606; NAS PMID:25879281; NAS PMID:29196474

Complexes and other annotated entities (9):
- AIM2 inflammasome: involved in, NAS PMID:20351693
- Caspase-1 complex: involved in, IDA PMID:18725521
- NLRP1a inflammasome: involved in, NAS PMID:25879281
- NLRP1b inflammasome, allele-1 variant: involved in, NAS PMID:25879281
- NLRP1b inflammasome, allele-2 variant: involved in, NAS PMID:25879281
- NLRP1b inflammasome, allele-3 variant: involved in, NAS PMID:25879281
- NLRP1b inflammasome, allele-5 variant: involved in, NAS PMID:25879281
- NLRP3 inflammasome: involved in, NAS PMID:22258606
- Pyrin inflammasome: involved in, NAS PMID:29196474

Further genes annotated to more specific terms (186):
Aars2, Abhd17a, Akt1, Alpk1, Ap3b1, Armh3, Aurkb, Banf1, Bcl10, Becn1, Brcc3, Brcc3dc, Btk, C1qtnf4, Cav1, Ccdc92, Cd14, Cd274, Cd300lf, Cd86, Chuk, Clec7a, Clpb, Cmtm7, Cpt1a,
Csnk1a1, Cul5, Ddx39a, Ddx3x, Ddx41, Ddx56, Dhx58, Dpp8, Dpp9, Ecsit, Elp6, Epg5, Fcna, Fcnb, Ffar2, Fosl1, Gdi1, Gkn2, Gm12610, Gsdmd, Gusb, Havcr2, Hspd1, Ifih1, Igtp,
Ipo5, Irak1, Irak2, Irak4, Irf1, Irf2, Irf3, Irf5, Irf7, Irgm1, Irgm2, Itch, Kat5, Kcnj8, Lats1, Lbp, Letmd1, Lrrc19, Lrrfip2, Lsm14a, Lyn, Lyplal1, Map2k3, Map2k6, Map3k20,
Map3k7, Mapk11, Mapk14, Mapk8, Mapkapk2, Mapkapk3, Marchf5, Masp1, Masp2, Mavs, Mbl2, Myd88, Nagk, Naglu, Nek7, Nfkbia, Nfkbiz, Nlrp6, Nmi, Nr1h4, Oas1a, Oas1c, Oas1d, Oas1e, Oas1f,
Oas1h, Oas3, Otulin, Pcbp2, Pepd, Phb1, Phb2, Pik3ap1, Plcg2, Ppp6c, Prkce, Prkdc, Rab11fip2, Rab13, Ranbp2, Reg3g, Rela, Rftn1, Rictor, Rigi, Ripk2, Rnf115, Rnf135, Rnf170, Rnf185,
Rnf34, Rnf7, Rps6ka3, S100a14, Scimp, Sec14l1, Spsb3, Sqstm1, Src, Steep1, Syk, Tab1, Tarbp2, Tax1bp1, Tbk1, Ticam1, Ticam2, Tifa, Tifab, Tirap, Tlr1, Tlr11, Tlr12, Tlr13, Tlr2,
Tlr3, Tlr4, Tlr5, Tlr6, Tlr7, Tlr8, Tlr9, Tmem126a, Tnf, Tnip1, Tnip2, Tnip3, Traf3, Traf3ip3, Traf6, Trex1, Tril, Trim25, Trim3, Trim31, Trim32, Trim56, Trim65, Ufl1, Unc93b1,
Washc4, Xiap, Xpnpep1, Ywhae, Zdhhc1, Zdhhc18, Zdhhc4, Zdhhc5, Zdhhc9, Znrf1, Znrf4

GO term: pattern recognition receptor signaling pathway
The series of molecular signals initiated by a ligand binding to a pattern recognition receptor (PRR), and ending with the regulation of a downstream cellular process, e.g. transcription. PRRs bind pathogen-associated molecular pattern (PAMPs), structures conserved among microbial species, or damage-associated molecular pattern (DAMPs), endogenous molecules released from damaged cells.
Identifier: GO:0002221
Synonyms: pathogen receptor signaling pathway; pathogen receptor signalling pathway; PRR signaling pathway
Parent terms: is a innate immune response-activating signaling pathway
Child terms with annotated genes: toll-like receptor signaling pathway (47); cell surface pattern recognition receptor signaling pathway (64); cytoplasmic pattern recognition receptor signaling pathway (139)
